Curated Gene Ontology annotations of one organism
Evidence codes: EXP inferred from experiment; ISS sequence or structural similarity; NAS non-traceable author statement

protein serine kinase activity (molecular function, GO:0106310)
- Pmk1 (Mitogen-activated protein kinase Pmk1): enables, EXP PMID:35735975

Golgi membrane (cellular component, GO:0000139)
- Sec22 (Protein transport protein Sec22): located in, ISS

endoplasmic reticulum membrane (cellular component, GO:0005789)
- Sec22: located in, ISS

extracellular region (cellular component, GO:0005576)
- CAP1 (Virulence effector CAP1): located in, NAS PMID:33627507
- Sp84 (Virulence-related effector Sp84): located in, EXP PMID:35163540

host cell cytoplasm (cellular component, GO:0030430)
- CAP1: located in, NAS PMID:33627507

host cell nucleus (cellular component, GO:0042025)
- CAP1: located in, EXP PMID:33627507
- Sp84: located in, NAS PMID:35163540

Organism: Cytospora chrysosperma
